Zscan20 (zinc finger and SCAN domains 20)
Mus musculus, DoRothEA, low-confidence levels D and E

Confidence scale: A (highest, curated) to E (lowest, predicted from motifs or co-expression)

Confidence E, positive mode of regulation (99):
- 1700123O20Rik (RIKEN cDNA 1700123O20 gene)
- Casp8ap2 (caspase 8 associated protein 2)
- Ccdc142 (coiled-coil domain containing 142)
- Cep104 (centrosomal protein 104)
- Cept1 (choline/ethanolaminephosphotransferase 1)
- Chmp7 (charged multivesicular body protein 7)
- Chtf8 (CTF8, chromosome transmission fidelity factor 8)
- Csnk1g1 (casein kinase 1, gamma 1)
- Ctr9 (CTR9 homolog, Paf1/RNA polymerase II complex component)
- Dcaf7 (DDB1 and CUL4 associated factor 7)
- Dclre1a (DNA cross-link repair 1A)
- Dctn1 (dynactin 1)
- Dusp18 (dual specificity phosphatase 18)
- Dync1h1 (dynein cytoplasmic 1 heavy chain 1)
- Ercc4 (excision repair cross-complementing rodent repair deficiency, complementation group 4)
- Exoc7 (exocyst complex component 7)
- Fbh1 (F-box DNA helicase 1)
- Ganab (alpha glucosidase 2 alpha neutral subunit)
- Ggcx (gamma-glutamyl carboxylase)
- Gin1 (gypsy retrotransposon integrase 1)
- Gle1 (GLE1 RNA export mediator)
- Gtf2e1 (general transcription factor II E, polypeptide 1 (alpha subunit))
- Heatr5a (HEAT repeat containing 5A)
- Heatr6 (HEAT repeat containing 6)
- Herc2 (HECT and RLD domain containing E3 ubiquitin protein ligase 2)
- Hif1an (hypoxia-inducible factor 1, alpha subunit inhibitor)
- Hps3 (HPS3, biogenesis of lysosomal organelles complex 2 subunit 1)
- Jrkl (Jrk-like)
- Klhl9 (kelch-like 9)
- Lysmd1 (LysM, putative peptidoglycan-binding, domain containing 1)
- Med1 (mediator complex subunit 1)
- Med20 (mediator complex subunit 20)
- Megf8 (multiple EGF-like-domains 8)
- Mettl13 (methyltransferase 13, eEF1A lysine and N-terminal methyltransferase)
- Mfap1a (microfibrillar-associated protein 1A)
- Mfap1b (microfibrillar-associated protein 1B)
- Mfap3 (microfibrillar-associated protein 3)
- Mga (MAX gene associated)
- Msantd4 (Myb/SANT-like DNA-binding domain containing 4 with coiled-coils)
- Mterf1a (mitochondrial transcription termination factor 1a)
- Mterf1b (mitochondrial transcription termination factor 1b)
- Mtnap1 (mitochondrial nucleoid associated protein 1)
- Mto1 (mitochondrial tRNA translation optimization 1)
- Nme6 (NME/NM23 nucleoside diphosphate kinase 6)
- Nmnat1 (nicotinamide nucleotide adenylyltransferase 1)
- Nmt1 (N-myristoyltransferase 1)
- Nsd1 (nuclear receptor-binding SET-domain protein 1)
- Pank2 (pantothenate kinase 2)
- Pex12 (peroxisomal biogenesis factor 12)
- Pex26 (peroxisomal biogenesis factor 26)
- Phaf1 (phagosome assembly factor 1)
- Pogk (pogo transposable element with KRAB domain)
- Polg (polymerase (DNA directed), gamma)
- Pura (purine rich element binding protein A)
- Rag1 (recombination activating 1)
- Rbbp5 (retinoblastoma binding protein 5, histone lysine methyltransferase complex subunit)
- Rgp1 (RAB6A GEF compex partner 1)
- Rnasel (ribonuclease L (2', 5'-oligoisoadenylate synthetase-dependent))
- Rnf169 (ring finger protein 169)
- Rnf214 (ring finger protein 214)
- Sh3bp5l (SH3 binding domain protein 5 like)
- Slc7a6os (solute carrier family 7, member 6 opposite strand)
- Smcr8 (Smith-Magenis syndrome chromosome region, candidate 8 homolog (human))
- Snapc3 (small nuclear RNA activating complex, polypeptide 3)
- Strip1 (striatin interacting protein 1)
- Taf6 (TATA-box binding protein associated factor 6)
- Tbccd1 (TBCC domain containing 1)
- Tceanc2 (transcription elongation factor A (SII) N-terminal and central domain containing 2)
- Tex261 (testis expressed gene 261)
- Thap1 (THAP domain containing, apoptosis associated protein 1)
- Tirap (toll-interleukin 1 receptor (TIR) domain-containing adaptor protein)
- Tor1b (torsin family 1, member B)
- Trim21 (tripartite motif-containing 21)
- Trim32 (tripartite motif-containing 32)
- Trim35 (tripartite motif-containing 35)
- Trip11 (thyroid hormone receptor interactor 11)
- Trp53bp1 (transformation related protein 53 binding protein 1)
- Tti1 (TELO2 interacting protein 1)
- Tti2 (TELO2 interacting protein 2)
- Utp14a (UTP14A small subunit processome component)
- Utp14b (UTP14B small subunit processome component)
- Wdcp (WD repeat and coiled coil containing)
- Yars2 (tyrosyl-tRNA synthetase 2 (mitochondrial))
- Zc3h13 (zinc finger CCCH type containing 13)
- Zcchc9 (zinc finger, CCHC domain containing 9)
- Zfp112 (zinc finger protein 112)
- Zfp3 (zinc finger protein 3)
- Zfp366 (zinc finger protein 366)
- Zfp526 (zinc finger protein 526)
- Zfp646 (zinc finger protein 646)
- Zfp661 (zinc finger protein 661)
- Zfp691 (zinc finger protein 691)
- Zfp82 (zinc finger protein 82)
- Zfp879 (zinc finger protein 879)
- Zfy1 (zinc finger protein 1, Y-linked)
- Zfy2 (zinc finger protein 2, Y-linked)
- Zkscan5 (zinc finger with KRAB and SCAN domains 5)
- Zkscan7 (zinc finger with KRAB and SCAN domains 7)
- Zscan29 (zinc finger SCAN domains 29)
